Organism: Danio rerio
Source: ZFIN single-gene phenotypes, by affected structure or process (part 2 of 15)
Aspect: zebrafish anatomy
Further genes annotated only to more specific terms: 4075

Genes whose perturbation gives this phenotype, continued:
- grb14 (growth factor receptor bound protein 14): (axis curved) WT + MO2-grb14 ZDB-PUB-170906-6; (axis decreased length) WT + MO2-grb14 ZDB-PUB-170906-6
- snx3: (lacks parts or has fewer parts of type nucleate erythrocyte hemoglobin complex) AB + MO2-snx3 ZDB-PUB-130221-1; (lacks parts or has fewer parts of type nucleate erythrocyte hemoglobin complex) AB + MO1-snx3 ZDB-PUB-130221-1
- nipblb: (decreased amount) AB + MO3-nipblb ZDB-PUB-200424-6; (increased amount) AB + MO3-nipblb ZDB-PUB-200424-6; (increased amount) AB + MO3-nipblb ZDB-PUB-190113-12; 1 more
- hopx: (decreased size) WT + MO1-hopx ZDB-PUB-021015-3; (decreased size) WT + MO2-hopx ZDB-PUB-021015-3
- ror2: (curved ventral) WT + MO3-ror2 ZDB-PUB-140904-5
- cbx5: (cell increased distribution) is7Tg + MO2-cbx5 (AB) ZDB-PUB-220401-9; (cell increased amount) is7Tg + MO2-cbx5 (AB) ZDB-PUB-220401-9
- stmp1: (decreased size) WT + MO1-stmp1 ZDB-PUB-121030-2
- greb1: (dead) greb1<zf1050/zf1050> ZDB-PUB-170614-5; (decreased life span) greb1<zf1050/zf1050> ZDB-PUB-170614-5; (decreased amount) greb1<zf1050/zf1050> ZDB-PUB-170614-5; 3 more
- ssrp1a (structure specific recognition protein 1a): (decreased amount) ssrp1a<sa31984/sa31984> ZDB-PUB-201125-6
- ccn2a: (increased amount) TU + MO3-ccn2a ZDB-PUB-190507-6; (hypoplastic) WT + MO1-ccn2a ZDB-PUB-060906-26; (hypoplastic) WT + MO2-ccn2a ZDB-PUB-060906-26; 4 more
- gpr27: (C9-acylcarnitine increased amount) gpr27<f235jy/f235jy> ZDB-PUB-200110-1; (increased amount) gpr27<f235jy/f235jy> ZDB-PUB-200110-1
- tfr1b: (viability) WT + MO1-tfr1b ZDB-PUB-041130-10; (decreased size) WT + MO1-tfr1b ZDB-PUB-041130-10
- fadd: (morphology) WT + MO2-fadd ZDB-PUB-161113-13
- arhgdia (Rho GDP dissociation inhibitor alpha): (edematous) AB + MO1-arhgdia + MO4-tp53 ZDB-PUB-130805-4
- pofut1: (axis decreased pigmentation) WT + MO2-pofut1 ZDB-PUB-130611-27
- myh10: (decreased amount) myh10<mke508/mke508> ZDB-PUB-241107-2; (decreased amount) myh10<mke508/+> ZDB-PUB-241107-2; (increased amount) myh10<mke508/mke508> ZDB-PUB-241107-2
- nphp3: (decreased length) WT + MO1-nphp3 ZDB-PUB-100518-7; (curved ventral) WT + MO1-nphp3 ZDB-PUB-100518-7; (curved ventral) WT + MO2-nphp3 ZDB-PUB-100518-7; 1 more
- rars1 (arginyl-tRNA synthetase 1): (decreased length) WT + CRISPR1-rars1 + CRISPR2-rars1 ZDB-PUB-250109-171
- pals1a: (edematous) pals1a<m520/m520> ZDB-PUB-121012-5; (curved) pals1a<m520/m520> (AB) ZDB-PUB-080722-12; (curved ventral) pals1a<m227/m227> (AB) ZDB-PUB-970210-22; 3 more
- snrpd1: (viability) snrpd1<hi601Tg/hi601Tg> ZDB-PUB-040708-1
- socs4: (increased curvature) WT + MO2-socs4 + MO4-tp53 ZDB-PUB-220226-8; (increased curvature) WT + MO2-socs4 ZDB-PUB-220226-8
- gemin5: (increased amount) gemin5<t26393/t26393> ZDB-PUB-161124-3; (dead) gemin5<it342/it342> ZDB-PUB-210928-14; (decreased life span) gemin5<it342/it342> ZDB-PUB-210928-14; 6 more
- gno: (shape) gno<m622> (AB) ZDB-PUB-060503-2
- kif3a: (decreased amount) kif3a<ouc2004/ouc2004> ZDB-PUB-170901-13; (increased curvature) kif3a<sa1617/sa1617> ZDB-PUB-160730-7; (curved) kif3a<sa1617/sa1617> ZDB-PUB-160519-37; 4 more
- cnnm2a: (absent) cnnm2a<sa14149/sa14149> ZDB-PUB-201002-190; (decreased amount) AB + MO2-cnnm2a ZDB-PUB-201002-190; (increased amount) AB + MO2-cnnm2a ZDB-PUB-201002-190; 1 more
- git: (anterior-posterior axis decreased length) git<m342/m342> (AB) ZDB-PUB-970210-10
- cdk5: (decreased size) AB + MO1-cdk5 ZDB-PUB-080902-21
- uts2d: (decreased amount) uts2d<mhn1/mhn1> ZDB-PUB-211022-7
- stat5a: (decreased amount) stat5a<ihb393/ihb393> ZDB-PUB-171219-4; (decreased length) stat5a<mdu022/mdu022> ZDB-PUB-230331-45; (decreased weight) stat5a<ihb393/ihb393> ZDB-PUB-171219-4; 12 more
- pabpc1a: (morphology) ya101Tg + MO1-pabpc1a ZDB-PUB-120111-40; (necrotic) pabpc1a<hi3202bTg/hi3202bTg> ZDB-PUB-040708-1; (ribosome decreased amount) WT + MO1-pabpc1a ZDB-PUB-120111-40; 2 more
- fgfr1a: (decreased amount) fgfr1a<uc61/uc61> ZDB-PUB-190609-4
- ces3: (anterior-posterior axis curved) AB + MO1-ces3 ZDB-PUB-140821-3
- eif3g: (shape) eif3g<hi3663Tg> ZDB-PUB-060503-2; (decreased pigmentation) eif3g<hi3663Tg/hi3663Tg> ZDB-PUB-040708-1; (viability) eif3g<hi3663Tg/hi3663Tg> ZDB-PUB-040708-1
- epg5: (endosome increased amount) epg5<ia31/ia31>; mw7Tg ZDB-PUB-190227-20; (decreased length) epg5<ia31/ia31> ZDB-PUB-190227-20; (lysosome increased amount) epg5<ia31/ia31>; mw7Tg ZDB-PUB-190227-20; 2 more
- edaradd: (lacks parts or has fewer parts of type ceratobranchial 5 primary tooth) AB/TU + MO1-edaradd ZDB-PUB-150703-13; (lacks parts or has fewer parts of type ceratobranchial 5 primary tooth) AB/TU + MO2-edaradd ZDB-PUB-150703-13
- tpd52: (decreased amount) AB + MO1-tpd52 ZDB-PUB-201120-77
- cep120 (centrosomal protein 120): (edematous) WT + MO1-cep120 ZDB-PUB-141102-1; (dead) WT + MO1-cep120 ZDB-PUB-141102-1
- apln: (morphology) WT + MO3-apln ZDB-PUB-070310-9; (decreased length) WT + MO3-apln ZDB-PUB-070310-9; (apoptotic) WT + MO1-apln ZDB-PUB-070310-8; 1 more
- unm_tw17a: (uncoordinated) unm_tw17a<tw17a/tw17a> ZDB-PUB-970210-19
- plcxd2: (anterior-posterior axis curved) AB + MO1-plcxd2 ZDB-PUB-140821-3
- esrrga: (decreased length) WT + MO1-esrrga ZDB-PUB-140513-127; (decreased length) WT + MO2-esrrga ZDB-PUB-140513-127
- cds2: (1-phosphatidyl-1D-myo-inositol 4,5-bisphosphate decreased amount) y1Tg + MO2-cds2 ZDB-PUB-190911-5; (increased amount) cds2<cas008/cas008>; y1Tg ZDB-PUB-190911-5
- nedd1: (apoptotic) WT + MO1-nedd1 + MO2-nedd1 + MO4-tp53 ZDB-PUB-100223-12; (increased curvature) WT + MO1-nedd1 + MO2-nedd1 ZDB-PUB-100223-12; (apoptotic) WT + MO1-nedd1 + MO2-nedd1 ZDB-PUB-100223-12
- slbp2: (decreased amount) slbp2<zf2220/zf2220> ZDB-PUB-180907-3; (increased amount) slbp2<zf2220/zf2220> ZDB-PUB-180907-3; (dead) slbp2<zf2220/zf2220> ZDB-PUB-180907-3; 1 more
- syn3: (decreased amount) nl1Tg + MO1-syn3 (AB) ZDB-PUB-221212-1
- frst: (necrotic) frst<m718> (AB) ZDB-PUB-060503-2; (degenerate) frst<m718/m718> (AB) ZDB-PUB-970210-18
- th: (increased amount) jh1Tg; jh2Tg + MO2-th ZDB-PUB-160311-1
- csk: (decreased length) WT + MO1-csk ZDB-PUB-061227-31
- hamp: (decreased amount) WT + MO1-hamp ZDB-PUB-160529-8; (iron cation increased amount) WT + MO1-hamp ZDB-PUB-160529-8
- sinhcaf: (decreased amount) sinhcaf<ihb655/ihb655> (AB) ZDB-PUB-220510-20
- klu: (shape) klu<m472> (AB) ZDB-PUB-060503-2
- ciao3: (increased amount) narfl<ihb166/ihb166> ZDB-PUB-191106-7; (increased amount) narfl<ihb379/ihb379> ZDB-PUB-191106-7
- lhx2b: (movement behavioral quality) lhx2b<tv42z/tv42z> ZDB-PUB-970210-35; (quality) lhx2b<b700/b700> (AB, TL) ZDB-PUB-060503-2; (increased pigmentation) lhx2b<tv42z/tv42z> ZDB-PUB-970210-35; 1 more
- llgl2: (dead) llgl2<to6/to6> ZDB-PUB-970210-21; (lethal (sensu genetics)) llgl2<to6/to6> ZDB-PUB-060503-2
- slc6a6b: (lethal (sensu genetics)) WT + MO1-slc6a6b ZDB-PUB-080415-17
- gcna: (chromosome tangled) gcna<zf3309/zf3309> (AB) ZDB-PUB-191217-6; (deformed) gcna<zf3309/zf3309> (AB) ZDB-PUB-191217-6; (deformed) gcna<zf3309/+> (AB) ZDB-PUB-191217-6; 3 more
- cct4 (chaperonin containing TCP1, subunit 4 (delta)): (absent) cct4<pc34/pc34> ZDB-PUB-180111-12
- scube1: (increased amount) scube1<as401/as401> (AB) ZDB-PUB-210401-11; (anterior-posterior axis shortened) WT + MO1-scube1 ZDB-PUB-120529-12
- kctd10: (morphology) WT + MO2-kctd10 ZDB-PUB-140513-196; (increased amount) WT + MO2-kctd10 ZDB-PUB-140513-196
- pmela: (decreased amount) pmela<ua5030/ua5030> (AB) ZDB-PUB-231015-60; (decreased pigmentation) pmela<ua5022/ua5022> (AB) ZDB-PUB-181219-11; (decreased amount) pmela<ua5022/ua5022> (AB) ZDB-PUB-231015-60; 5 more
- vcpip1: (decreased size) AB + MO1-vcpip1 ZDB-PUB-100105-30
- clcnk: (increased amount) clcnk<sa18332/sa18332> ZDB-PUB-190610-4; (chloride decreased amount) clcnk<sa18332/sa18332> ZDB-PUB-190610-4; (decreased amount) clcnk<sa18332/sa18332> ZDB-PUB-190610-4
- sox10: (viability) sox10<t3/t3> ZDB-PUB-970210-20; (calcium atom decreased amount) sox10<ci3020/ci3020> ZDB-PUB-250111-4; (lacks all parts of type melanoblast) sox10<tw11/tw11> ZDB-PUB-001017-1; 12 more
- cep70: (curved ventral) WT + MO1-cep70 ZDB-PUB-090310-1; (decreased length) WT + MO1-cep70 ZDB-PUB-090310-1
- eif2b5: (dead) eif2b5<zc102/zc102> ZDB-PUB-201212-20; (decreased size) eif2b5<zc102/zc102> ZDB-PUB-201212-20; (decreased size) eif2b5<zc103/zc103> ZDB-PUB-201212-20
- add3a: (increased amount) TL + MO2-add3a + MO3-add3a ZDB-PUB-160816-1
- gucy1a1: (decreased amount) gucy1a1<zf3477/zf3477> (AB) ZDB-PUB-210316-11; (decreased amount) AB + MO2-gucy1a1 ZDB-PUB-210316-11; (decreased amount) gucy1a1<zf3477/+> (AB) ZDB-PUB-210316-11
- nkx2-5: (decreased life span) nkx2.5<vu179/vu179> ZDB-PUB-170616-11; (dead) nkx2.5<vu179/vu179> ZDB-PUB-170616-11; (decreased amount) WT + MO2-nkx2.5 ZDB-PUB-170122-1; 2 more
- unm_tp71e: (length) unm_tp71e<tp71e/tp71e> ZDB-PUB-970210-16; (length) unm_tp71e<tp71e> ZDB-PUB-060503-2
- hcn2b (hyperpolarization activated cyclic nucleotide gated potassium and sodium channel 2b): (viability) hcn2b<una101/una101> ZDB-PUB-211116-12
- lsm8: (increased amount) lsm8<fr100/fr100> ZDB-PUB-161124-3
- ccnb1: (cell low brightness) ccnb1<ta214/ta214> ZDB-PUB-970210-5; (absent) ccnb1<tu21/tu21> ZDB-PUB-190402-8; (opacity) ccnb1<tu21/tu21> ZDB-PUB-190402-8; 18 more
- rnu6ataca: (disorganized) WT + MO1-rnu6ataca ZDB-PUB-071125-18
- fezf2: (dead) fezf2<m808/m808> ZDB-PUB-990416-2
- inppl1a: (wholly dorsalized) WT + MO1-inppl1a ZDB-PUB-100719-39
- lepb: (mannose increased amount) lepb<ibl54/ibl54> ZDB-PUB-220808-2; (glutamine decreased amount) lepb<ibl54/ibl54> (AB/TL) ZDB-PUB-210709-4; (leucine decreased amount) lepb<ibl54/ibl54> (AB/TL) ZDB-PUB-210709-4; 30 more
- hipk2: (decreased pigmentation) WT + MO1-hipk2 ZDB-PUB-110110-12; (apoptotic) WT + MO1-hipk2 ZDB-PUB-131119-38; (decreased pigmentation) WT + MO2-hipk2 ZDB-PUB-110110-12
- itgav: (decreased amount) WT + MO5-itgav ZDB-PUB-181127-68
- gemin2: (decreased size) AB + MO2-gemin2 ZDB-PUB-071125-4; (morphology) AB + MO2-gemin2 ZDB-PUB-071125-4
- frzb: (decreased amount) WT + MO3-frzb ZDB-PUB-130710-93
- pparab: (lipid increased amount) pparab<ecn4/ecn4> ZDB-PUB-200728-21; (protein increased amount) pparab<ecn4/ecn4> ZDB-PUB-200728-21; (increased weight) pparab<ecn4/ecn4> ZDB-PUB-200728-21
- arhgef28a: (anterior-posterior axis decreased length) WT + MO1-arhgef28a ZDB-PUB-161110-16
- igf1ra: (dead) WT + MO1-igf1ra + MO2-igf1ra ZDB-PUB-060531-4; (decreased length) WT + MO1-igf1ra + MO2-igf1ra ZDB-PUB-060531-4; (decreased size) WT + MO2-igf1ra ZDB-PUB-060531-4; 1 more
- mrd: (lacks all parts of type melanocyte) mrd<tv41/tv41> ZDB-PUB-970108-4; (colorless) mrd<tp72i/tp72i> ZDB-PUB-970108-4
- keap1a: (increased amount) keap1a<it302/it302> (AB) ZDB-PUB-200823-10
- slc8a1a: (lethal (sensu genetics)) slc8a1a<m139/m139> (AB) ZDB-PUB-060503-2; (lethal (sensu genetics)) slc8a1a<m116/m116> (AB) ZDB-PUB-060503-2; (lethal (sensu genetics)) slc8a1a<tc318d/tc318d> ZDB-PUB-060503-2; 7 more
- dml: (decreased length) dml<tn8/+> ZDB-PUB-970108-4; (semi-viable) dml<tn8/+> ZDB-PUB-970108-4; (shape) dml<tn8> ZDB-PUB-060503-2; 1 more
- npc1: (sterile) npc1<hg37/hg37> ZDB-PUB-180824-1; (decreased life span) npc1<hg37/hg37> ZDB-PUB-180824-1; (cholesterol increased amount) WT + MO1-npc1 ZDB-PUB-180810-8; 25 more
- wlk: (shape) wlk<m478> (AB) ZDB-PUB-060503-2; (curved ventral) wlk<m478> (AB) ZDB-PUB-990105-3
- fbxl4: (decreased weight) fbxl4<sa12470/sa12470> ZDB-PUB-230822-51; (cytochrome-c oxidase activity decreased process quality) fbxl4<sa12470/sa12470> ZDB-PUB-220727-8
- git2a: (edematous) AB + MO1-git2a ZDB-PUB-101108-1; (decreased length) AB + MO1-git2a ZDB-PUB-101108-1; (viability) AB + MO1-git2a ZDB-PUB-101108-1
- slc30a10: (decreased fertility) slc30a10<zju12/zju12> ZDB-PUB-170712-13; (manganese atom decreased amount) slc30a10<zju12/zju12> ZDB-PUB-170712-13; (decreased thickness) slc30a10<zju12/zju12> ZDB-PUB-170712-13; 5 more
- ttpa: (dead) WT + MO1-ttpa ZDB-PUB-121030-15
- racgap1: (anterior-posterior axis decreased length) racgap1<ta52a/ta52a> ZDB-PUB-160625-7; (apoptotic process increased occurrence) WT + MO1-racgap1 ZDB-PUB-160625-7; (lethal (sensu genetics)) racgap1<ta52a/ta52a> ZDB-PUB-060503-2; 7 more
- ttc19: (decreased pigmentation) WT + MO1-ttc19 ZDB-PUB-190822-12; (decreased amount) ia4Tg + MO1-ttc19 ZDB-PUB-190822-12; (decreased length) WT + MO1-ttc19 ZDB-PUB-190822-12; 1 more
- ercc2: (increased amount) ercc2<whu312/whu312> ZDB-PUB-220907-37; (viability) ercc2<whu312/whu312> ZDB-PUB-220907-37; (curved) ercc2<whu312/whu312> ZDB-PUB-220907-37
- cyt1: (dead) WT + MO1-cyt1 ZDB-PUB-070907-3
- letm1: (viability) letm1<zf3675/zf3675> ZDB-PUB-220614-21; (NADH decreased amount) letm1<zf3675/zf3675> ZDB-PUB-220614-21; (morphology) letm1<zf3675/zf3675> ZDB-PUB-220614-21; 2 more
- pold1: (lethal (sensu genetics)) pold1<ta53c/ta53c> ZDB-PUB-060503-2; (lethal (sensu genetics)) pold1<ty76/ty76> ZDB-PUB-060503-2; (lethal (sensu genetics)) pold1<th5b/th5b> ZDB-PUB-060503-2; 6 more
- unm_m415: (shape) unm_m415<m415> (AB) ZDB-PUB-060503-2
- ahrra: (decreased amount) TL + MO1-ahrra ZDB-PUB-140513-264; (increased amount) TL + MO1-ahrra ZDB-PUB-140513-264
- pio: (lethal (sensu genetics)) pio<tc276c/tc276c> ZDB-PUB-060503-2; (viability) pio<tk17/tk17> ZDB-PUB-970210-29; (lethal (sensu genetics)) pio<tb202/tb202> ZDB-PUB-060503-2; 7 more
- cald1b: (increased amount) cald1b<sa24667/sa24667> ZDB-PUB-230602-32; (increased amount) cald1b<sa24667/+> ZDB-PUB-230602-32
- klf4: (dorsal-ventral axis decreased length) AB + MO1-klf4 + MO2-klf4 ZDB-PUB-110629-13; (dorsal-ventral axis decreased length) AB + MO2-klf4 ZDB-PUB-110629-13; (dorsal-ventral axis decreased length) AB + MO1-klf4 ZDB-PUB-110629-13
- focad: (decreased fertility) focad<imb6/imb6> (AB) ZDB-PUB-220723-2; (decreased weight) focad<imb6/imb6> (AB) ZDB-PUB-220723-2; (decreased length) focad<imb6/imb6> (AB) ZDB-PUB-220723-2; 1 more
- bnc2: (dead) AB/TL + CRISPR2-bnc2 ZDB-PUB-190507-29; (decreased life span) AB/TL + CRISPR2-bnc2 ZDB-PUB-190507-29; (dead) AB/TL + CRISPR1-bnc2 ZDB-PUB-190507-29; 7 more
- bmp1a: (decreased length) bmp1a<sa2416/sa2416> ZDB-PUB-180808-7; (decreased length) bmp1a<tm317a/tm317a> ZDB-PUB-120410-3; (shape) bmp1a<tp34/tp34> ZDB-PUB-970210-21; 7 more
- cd2ap (CD2 associated protein): (decreased amount) WT + MO1-cd2ap ZDB-PUB-160722-4; (edematous) lri500Tg + MO1-cd2ap ZDB-PUB-190627-5; (decreased life span) AB + MO1-cd2ap ZDB-PUB-170214-186; 2 more
- viper: (viability) viper<ta52e/ta52e> ZDB-PUB-970210-17; (lethal (sensu genetics)) viper<ta52e/ta52e> ZDB-PUB-060503-2
- trmu: (buoyancy) trmu<zf3047/zf3047> ZDB-PUB-180824-10; (mitochondrion decreased amount) trmu<zf3047/zf3047> ZDB-PUB-180824-10; (decreased amount) trmu<zf3047/zf3047> ZDB-PUB-180824-10
- kctd13: (decreased amount) kctd13<wi700/wi700> ZDB-PUB-160823-1
- pikfyve: (dead) pikfyve<shz1/shz1> (AB) ZDB-PUB-220114-9; (dead) pikfyve<cq92/cq92> (AB) ZDB-PUB-210429-6; (decreased life span) pikfyve<cq92/cq92> (AB) ZDB-PUB-210429-6; 1 more
- polr2g: (decreased size) polr2g<hi3685Tg/hi3685Tg> ZDB-PUB-080826-21; (viability) polr2g<hi3685Tg/hi3685Tg> ZDB-PUB-040708-1; (shape) polr2g<hi3685Tg> ZDB-PUB-060503-2; 1 more
- itga8: (decreased amount) WT + MO1-itga8 + MO2-itga8 ZDB-PUB-171103-15
- irf4a: (increased amount) WT + MO1-irf4a ZDB-PUB-150825-50
- mmachc: (decreased amount) mmachc<hg13/+> (EKW) ZDB-PUB-200403-116; (decreased length) mmachc<hg12/hg12> (EKW) ZDB-PUB-200403-116; (dead) mmachc<hg13/hg13> (EKW) ZDB-PUB-200403-116; 13 more
- sart1: (decreased amount) sart1<zf633/zf633> (TL) ZDB-PUB-201028-1; (increased amount) sart1<zf633/zf633> (TL) ZDB-PUB-201028-1; (decreased life span) sart1<zf633/zf633> (TL) ZDB-PUB-201028-1; 1 more
- tmem39b: (decreased amount) tmem39b<zko3151b/zko3151b> (AB) ZDB-PUB-221018-60; (increased amount) tmem39b<zko3151b/zko3151b> (AB) ZDB-PUB-221018-60
- unm_tc11a: (uncoordinated) unm_tc11a<tc11a/tc11a> ZDB-PUB-970210-19
- usp13: (decreased size) AB + MO1-usp13 ZDB-PUB-100105-30
- eif1axb: (increased amount) AB/C32 + MO1-eif1axb ZDB-PUB-150529-4
- bcl2l16: (anterior-posterior axis shortened) WT + MO1-bcl2l16 + MO4-tp53 ZDB-PUB-130903-36
- cyp19a1a (cytochrome P450 family 19 subfamily A member 1a): (decreased amount) cyp19a1a<zf1031/zf1031> (AB) ZDB-PUB-170603-3; (decreased amount) WT + MO2-cyp19a1a ZDB-PUB-180606-6
- sec23a: (decreased length) sec23a<m299/m299> (AB) ZDB-PUB-970210-31; (decreased length) sec23a<m299/m299> (AB) ZDB-PUB-060503-2
- nphs1: (decreased amount) la2Tg + MO1-nphs1 ZDB-PUB-170802-16; (decreased length) WT + MO1-nphs1 ZDB-PUB-090601-5; (edematous) nphs1<mss103/mss103> (AB) ZDB-PUB-221004-9; 4 more
- nkx6-1: (decreased life span) nkx6.1<um321/um321> ZDB-PUB-190301-1
- psm7: (lethal (sensu genetics)) psm7<zf123/zf123> (AB) ZDB-PUB-080826-21
- malat1: (increased amount) WT + MO1-malat1 ZDB-PUB-180925-10; (absent) malat1<zf3250Tg/zf3250Tg> ZDB-PUB-190507-8; (decreased size) WT + MO1-malat1 ZDB-PUB-180925-10; 4 more
- srsf5b: (increased amount) srsf5b<ulg0033/ulg0033> ZDB-PUB-170922-3; (increased amount) srsf5b<ulg0032/ulg0032> ZDB-PUB-170922-3; (decreased amount) srsf5b<ulg0033/ulg0033> ZDB-PUB-170922-3; 1 more
- unm_tl226b: (viability) unm_tl226b<tl226b/tl226b> ZDB-PUB-970210-34; (decreased mobility) unm_tl226b<tl226b/tl226b> ZDB-PUB-970210-34
- cubn: (decreased length) cubn<pd1169/pd1169> ZDB-PUB-190903-3
- fgfr4: (decreased length) WT + CRISPR1-fgfr4 + CRISPR2-fgfr4 ZDB-PUB-150607-1; (increased amount) fgfr4<uc42/uc42> ZDB-PUB-190609-4; (decreased amount) fgfr4<uc42/uc42> ZDB-PUB-190609-4
- efnb2b: (lacks all parts of type Kupffer's vesicle) TU + MO2-efnb2b ZDB-PUB-160612-7
- eif3ha: (ribosome decreased amount) AB/TU + MO3-eif3ha ZDB-PUB-130708-17
- insb: (decreased life span) WT + MO1-insb ZDB-PUB-130118-7; (malformed) WT + MO1-insb ZDB-PUB-130118-7; (decreased length) insb<bns295/bns295> ZDB-PUB-181207-26; 1 more
- cygb1: (cell population proliferation increased process quality) cygb1<sud20/sud20> (RW) ZDB-PUB-201229-21; (dead) cygb1<sud20/sud20> (RW) ZDB-PUB-201229-21; (decreased mobility) cygb1<sud20/sud20> (RW) ZDB-PUB-201229-21; 1 more
- sprtn: (decreased life span) WT + MO1-sprtn ZDB-PUB-170214-288; (decreased life span) WT + MO2-sprtn ZDB-PUB-170214-288; (dead) WT + MO1-sprtn ZDB-PUB-191226-35; 2 more
- pnhd: (increased amount) pnhd<ioz11/ioz11> (TU) ZDB-PUB-200221-16; (decreased amount) pt510Tg + MO1-pnhd ZDB-PUB-200221-16
- gars1: (dead) gars1<s266/s266> ZDB-PUB-160325-7; (decreased length) gars1<s266/s266> ZDB-PUB-160325-7; (decreased amount) WT + MO3-gars1 ZDB-PUB-220401-11; 1 more
- unm_tc319: (decreased mobility) unm_tc319<tc319/tc319> ZDB-PUB-970210-34; (viability) unm_tc319<tc319/tc319> ZDB-PUB-970210-34
- vhll: (increased amount) vhll<i216/i216> ZDB-PUB-200422-106
- gigyf2: (decreased size) AB + MO1-gigyf2 ZDB-PUB-100112-28
- enosf1: (viability) WT + MO2-enosf1 ZDB-PUB-111011-17; (anterior-posterior axis decreased length) WT + MO1-enosf1 ZDB-PUB-111011-17; (anterior-posterior axis decreased length) WT + MO2-enosf1 ZDB-PUB-111011-17; 1 more
- stn: (decreased length) stn<m617/m617> (AB) ZDB-PUB-970210-31
- camk2g1: (dorsal-ventral axis decreased length) WIK/AB + CRISPR1-camk2g1 + CRISPR5-camk2g1 + CRISPR6-camk2g1 + CRISPR7-camk2g1 ZDB-PUB-200403-52; (increased amount) WIK/AB + CRISPR1-camk2g1 + CRISPR5-camk2g1 + CRISPR6-camk2g1 + CRISPR7-camk2g1 ZDB-PUB-200403-52; (decreased amount) WIK/AB + CRISPR1-camk2g1 + CRISPR5-camk2g1 + CRISPR6-camk2g1 + CRISPR7-camk2g1 ZDB-PUB-200403-52; 3 more
- myh9a (myosin, heavy chain 9a, non-muscle): (edematous) AB/EKW + MO1-myh9a ZDB-PUB-150707-1; (decreased amount) myh9a<sa20632/sa20632> ZDB-PUB-241107-2; (dorsal-ventral axis decreased length) WT + MO1-myh9a ZDB-PUB-110823-5; 1 more
- prpf4: (has fewer parts of type posterior lateral line neuromast) prpf4<tsu243Tg/tsu243Tg>; zf106Tg ZDB-PUB-180904-3; (increased amount) prpf4<tsu243Tg/tsu243Tg> ZDB-PUB-180904-3; (dead) TU + MO1-prpf4 ZDB-PUB-140317-40; 3 more
- msh2: (neoplastic) msh2<hu1886/hu1886> ZDB-PUB-080707-5
- foxm1: (decreased pigmentation) sd2Tg; y1Tg + MO1-foxm1 ZDB-PUB-050818-2; (viability) sd2Tg; y1Tg + MO1-foxm1 ZDB-PUB-050818-2
- gdpd5a: (anterior-posterior axis decreased length) WT + MO1-gdpd5a ZDB-PUB-171206-2
- synpo2lb: (lethal (sensu genetics)) WT + MO1-synpo2lb ZDB-PUB-100317-14
- bmerb1: (thigmotaxis increased process quality) bmerb1<fdu302/fdu302> (TU) ZDB-PUB-200519-4
- nudc: (curved) AB + MO1-nudc ZDB-PUB-151226-2
- usp9: (decreased amount) WT + MO2-usp9 ZDB-PUB-161124-12
- eif2ak3: (lethal (sensu genetics)) pek<td14/td14> ZDB-PUB-060503-2; (decreased length) pek<td14/td14> ZDB-PUB-970210-30; (viability) pek<td14/td14> ZDB-PUB-970210-21
- rapsn: (lethal (sensu genetics)) rapsn<tq265/tq265> ZDB-PUB-060503-2; (lethal (sensu genetics)) rapsn<th26/th26> ZDB-PUB-060503-2; (decreased mobility) rapsn<th26/th26> ZDB-PUB-970210-34; 5 more
- prdx3: (mitochondrion decreased functionality) AB + CRISPR5-prdx3 ZDB-PUB-240606-5; (reactive oxygen species increased amount) AB + CRISPR5-prdx3 ZDB-PUB-240606-5
- hlk: (lymphocyte increased amount) hlk<dz102/+>; cz2Tg/cz2Tg (WIK) ZDB-PUB-090616-53; (lymphoid progenitor cell increased amount) hlk<dz102/+>; cz2Tg/cz2Tg (WIK) ZDB-PUB-090616-53; (lymphocyte neoplastic, malignant) hlk<dz102/+>; cz2Tg/cz2Tg (WIK) ZDB-PUB-090616-53
- unm_tft30: (dead) unm_tft30<tft30/tft30> (AB) ZDB-PUB-110119-23
- brs: (Melanin decreased amount) brs<b2/b2> (AB) ZDB-PUB-170214-137
- znf143b: (decreased amount) AB/TL + CRISPR1-znf143b + CRISPR2-znf143b + CRISPR3-znf143b ZDB-PUB-200124-1; (decreased length) AB + MO1-znf143b + MO2-znf143b ZDB-PUB-120125-42
- buc: (dead) buc<p106re/+> ZDB-PUB-180808-17
- mir126a: (edematous) s843Tg + MO4-mir126a ZDB-PUB-120809-4
- erbb4a: (decreased amount) WT + MO3-erbb4a ZDB-PUB-181127-40; (decreased distribution) cz3325Tg + MO2-erbb4a ZDB-PUB-191108-36; (hemoglobin decreased amount) cz3325Tg + MO1-erbb4a ZDB-PUB-191108-36; 3 more
- rpl6: (shape) rpl6<hi3655bTg> ZDB-PUB-060503-2
- loa: (lethal (sensu genetics)) loa<tu29d/tu29d> ZDB-PUB-060503-2
- zbtb24: (decreased amount) zbtb24<mk22/mk22> ZDB-PUB-181130-8; (increased amount) zbtb24<mk22/mk22> ZDB-PUB-181130-8; (decreased weight) zbtb24<mk22/mk22> ZDB-PUB-181130-8; 14 more
- dharma (dharma): (wholly ventralized) WT + MO1-dharma ZDB-PUB-090814-11; (decreased size) dharma<m168/m168> (AB) ZDB-PUB-970210-6; (wholly ventralized) dharma<m168/m168> (AB) ZDB-PUB-070813-31; 1 more
- septin6: (curved) WT + MO2-septin6 ZDB-PUB-140402-8; (decreased amount) septin6<ls01/ls01> (AB) ZDB-PUB-230302-31; (curved) WT + MO1-septin6 ZDB-PUB-140402-8
- ncapd2: (ploidy) WT + MO1-ncapd2 ZDB-PUB-090716-9; (ploidy) WT + MO1-ncapd2 + MO4-tp53 ZDB-PUB-090716-9
- rpl19: (viability) rpl19<hi1987Tg/hi1987Tg> ZDB-PUB-040708-1
- cnr2: (increased amount) cnr2<zf680/zf680> (TU) ZDB-PUB-160218-3; (decreased amount) cnr2<zf680/zf680> (TU) ZDB-PUB-160218-3
- ndc80: (viability) ndc80<hi2080Tg/hi2080Tg> ZDB-PUB-040708-1; (necrotic) ndc80<hi2080Tg/hi2080Tg> ZDB-PUB-040708-1
- polr2d: (decreased amount) polr2d<agu8/agu8> (AB) ZDB-PUB-200810-20; (increased amount) polr2d<agu8/agu8> (AB) ZDB-PUB-200810-20; (lethal (sensu genetics)) polr2d<hi2718bTg/hi2718bTg> ZDB-PUB-080826-21; 5 more
- adamts2a: (decreased amount) TU + CRISPR1-adamts2a + CRISPR2-adamts2a + CRISPR3-adamts2a + CRISPR4-adamts2a ZDB-PUB-220924-22; (decreased length) TU + CRISPR1-adamts2a + CRISPR2-adamts2a + CRISPR3-adamts2a + CRISPR4-adamts2a ZDB-PUB-220924-22
- atp6v0d1 (ATPase H+ transporting V0 subunit d1): (lethal (sensu genetics)) atp6v0d1<gw325/gw325> (AB) ZDB-PUB-081121-9
- rps29: (viability) rps29<hi2903Tg/hi2903Tg> ZDB-PUB-040708-1; (hemoglobin decreased amount) rps29<hi2903Tg/hi2903Tg> ZDB-PUB-201023-2; (quality) rps29<hi2903Tg> ZDB-PUB-060503-2
- unm_t30446: (decreased length) unm_t30446<t30446> (TU) ZDB-PUB-060606-1
- acsl4b: (apoptotic process increased occurrence) WT + MO1-acsl4b ZDB-PUB-180929-4
- fgf23: (increased amount) AB + MO2-fgf23 ZDB-PUB-170323-18; (viability) fgf23<zf3215/zf3215> (TU) ZDB-PUB-190912-13; (decreased weight) fgf23<zf3215/zf3215> (TU) ZDB-PUB-190912-13; 2 more
- foxn4: (viability) foxn4<tm117c/tm117c> ZDB-PUB-970210-25; (lethal (sensu genetics)) foxn4<tm117c/tm117c> ZDB-PUB-060503-2
- marcksb (myristoylated alanine-rich protein kinase C substrate b): (ventral region decreased distribution) AB + MO1-marcksb ZDB-PUB-190924-12; (curved) WT + MO2-marcksb ZDB-PUB-110803-56; (increased amount) marcksb<ihb199/ihb199> ZDB-PUB-190924-12; 13 more
- unm_tft12: (dead) unm_tft12<tft12/tft12> (AB) ZDB-PUB-110119-23
- rpl10a: (decreased amount) AB + MO1-rpl10a ZDB-PUB-191204-19; (increased amount) AB + MO1-rpl10a ZDB-PUB-191204-19; (hemoglobin decreased amount) AB + MO2-rpl10a ZDB-PUB-191204-19; 9 more
- cbl: (increased amount) cbl<rj32/rj32> (TU) ZDB-PUB-150625-8; (decreased length) cbl<idv2/idv2> ZDB-PUB-210213-18
- mgat1b: (decreased amount) mgat1b<ecu300/ecu300> (AB) ZDB-PUB-231125-2; (viability) mgat1b<ecu300/ecu300> (AB) ZDB-PUB-231125-2; (alpha-1,3-mannosylglycoprotein 2-beta-N-acetylglucosaminyltransferase activity decreased process quality) mgat1b<ecu300/ecu300> (AB) ZDB-PUB-231125-2
- sec61a1a: (bent) sec61a1a<hi2839bTg> ZDB-PUB-060503-2; (anterior-posterior axis curved dorsal) sec61a1a<c163/c163> (AB) ZDB-PUB-111011-18; (anterior-posterior axis decreased length) sec61a1a<c163/c163> (AB) ZDB-PUB-111011-18; 2 more
- ocrl: (decreased pigmentation) AB/TU + MO4-ocrl ZDB-PUB-120503-10; (apoptotic) ocrl<umc5Tg/umc5Tg> ZDB-PUB-120111-6; (edematous) AB/TU + MO4-ocrl ZDB-PUB-120503-10; 12 more
- zfpm1: (decreased life span) zfpm1<nju204/nju204> ZDB-PUB-190107-1
- nr3c2: (increased amount) nr3c2<ca402/ca402> ZDB-PUB-190629-3; (decreased amount) nr3c2<ia32/ia32> ZDB-PUB-220311-22; (increased amount) nr3c2<ca402/ca402> ZDB-PUB-181230-3; 3 more
- ttn.2 (titin, tandem duplicate 2): (paralysed) ttn.2<sa787/sa787> (TL) ZDB-PUB-130425-7; (decreased life span) ttn.2<sfc13/sfc13> (EKW) ZDB-PUB-151019-11; (decreased amount) ttn.2<xu065/xu065> ZDB-PUB-161113-4; 10 more
- col15a1a: (behavioural inactive) WT + MO1-col15a1a ZDB-PUB-080306-3
- shox: (increased amount) f1Tg + MO2-shox + MO3-shox ZDB-PUB-210616-11; (anterior-posterior axis decreased length) WT + MO1-shox ZDB-PUB-141209-13; (decreased amount) f1Tg + MO2-shox + MO3-shox ZDB-PUB-210616-11; 2 more
- rab5ab: (decreased life span) WT + MO1-rab5ab ZDB-PUB-141206-3
- prox1a: (edematous) prox1a<i278/i278> ZDB-PUB-140502-14
- zmynd10: (decreased amount) zmynd10<ouc2012/ouc2012> ZDB-PUB-181114-25; (axis curved ventral) zmynd10<zf3431/zf3431> ZDB-PUB-201201-1; (decreased amount) zmynd10<ouc2011/ouc2011> ZDB-PUB-181114-25
- mgst1.1 (microsomal glutathione S-transferase 1.1): (glutathione transferase activity decreased process quality) WT + MO1-mgst1.1 ZDB-PUB-180428-7
- vangl2: (morphology) WT + MO1-vangl2 ZDB-PUB-140904-5; (decreased length) vangl2<m144> (AB) ZDB-PUB-060503-2; (decreased length) AB + MO1-vangl2 ZDB-PUB-240427-8; 40 more
- rnf25: (decreased amount) rnf25<zf761/zf761> (AB) ZDB-PUB-160324-2
- fsb: (curved) fsb<jj291/jj291> (AB) ZDB-PUB-070629-12
- nek1: (viability) nek1<uab303/uab303> (EKW) ZDB-PUB-200621-11; (anterior-posterior axis curved) nek1<uab303/uab303> (EKW) ZDB-PUB-200621-11; (anterior-posterior axis curved ventral) WT + MO1-nek1 ZDB-PUB-170214-152
- nrarpa: (decreased size) WT + MO1-nrarpa ZDB-PUB-051019-12; (decreased pigmentation) WT + MO1-nrarpa ZDB-PUB-051019-12
- tle3a: (decreased amount) tle3a<ihb355/ihb355> ZDB-PUB-200724-27
- mybpc2b: (decreased length) TU + MO2-mybpc2b ZDB-PUB-160330-7
- dclk2a: (morphology) WT + MO1-dclk2a ZDB-PUB-070523-7
- rhoab: (decreased length) WT + MO1-rhoab ZDB-PUB-050718-9; (apoptotic) WT + MO1-rhoab ZDB-PUB-070920-21; (apoptotic) WT + MO5-rhoab ZDB-PUB-070920-21; 5 more
- usp21: (necrotic) WT + MO1-usp21 ZDB-PUB-100105-30
- get: (decreased length) get<ty111/ty111> ZDB-PUB-970210-30; (lethal (sensu genetics)) get<ti240/ti240> ZDB-PUB-060503-2; (viability) get<ty111/ty111> ZDB-PUB-970210-30; 2 more
- rps19: (increased amount) AB + MO2-rps19 ZDB-PUB-180328-1; (decreased length) WT + MO1-rps19 ZDB-PUB-110119-17; (apoptotic) WT + MO2-rps19 ZDB-PUB-080610-9; 13 more
- cav1: (wholly dorsalized) AB + MO6-cav1 ZDB-PUB-100511-22; (curved ventral) WT + MO3-cav1 ZDB-PUB-070625-10; (wholly dorsalized) AB + MO5-cav1 ZDB-PUB-100511-22; 10 more
- thpo: (absent) thpo<szy6/szy6> (AB) ZDB-PUB-220528-5; (decreased amount) thpo<szy6/szy6>; sm9Tg (AB) ZDB-PUB-220528-5
- fzd9b: (decreased amount) WT + MO2-fzd9b ZDB-PUB-190522-1
- cdx4: (decreased length) cdx4<hi2092Tg/hi2092Tg> ZDB-PUB-020521-9; (decreased length) cdx4<tv205c/tv205c> ZDB-PUB-970210-12; (decreased length) cdx4<hi2617Tg> ZDB-PUB-060503-2; 9 more
- ints6: (radial symmetry) ints6<p18ahub> (AB/TU) ZDB-PUB-131204-11; (wholly dorsalized) ints6<p18ahub> (AB/TU) ZDB-PUB-131204-11
- uqcc6: (decreased life span) uqcc6<sdm1/sdm1> ZDB-PUB-200403-39; (decreased fertility) uqcc6<sdm1/sdm1> ZDB-PUB-200403-39; (locomotory behavior decreased process quality) uqcc6<sdm1/sdm1> ZDB-PUB-200403-39; 4 more
- hwa: (morphology) hwa<tsu01sm> ZDB-PUB-181127-52; (increased amount) hwa<tsu01sm> ZDB-PUB-181127-52; (ventral region increased distribution) hwa<tsu01sm> ZDB-PUB-181127-52; 3 more

Phenotype: whole organism
Anatomical structure that is an individual member of Danio rerio.
Identifier: ZFA:0001094
Synonyms: multi-cellular organism
Parent terms: is a anatomical structure
Child terms with annotated genes: male organism (192); female organism (191); compound organ (5034); embryonic structure (906); organism subdivision (4720); anatomical system (6111); portion of organism substance (709); cell (3146)
